YBX1 (Y-box binding protein 1)
Homo sapiens, ChEA3 tissue library, heart

Content: genes co-expressed with the factor in samples of this tissue

Co-expressed genes (300):
CCT7, UNK, GATAD2A, GNAS, HNRNPUL1, HNRNPA3, SNRPD3, RPS25, CCDC97, BUD13, HTATSF1, NUP62, MATCAP1, CPSF7, YWHAE, VPS29, CFAP298, ATP6V0D1, AAAS, PPP5C, APEX1, SRSF2, POLR1D, HNRNPUL2, BAG6,
EIF4H, SUPT4H1, CRTC1, ADAR, COG1, BOD1, SERBP1, MVB12B, WBP11, RPL24, TAF4, MGME1, FAM53B, KHDRBS1, TEAD2, CRTC2, CHD7, DNMT3A, PSMD14, PIP4K2B, RNPS1, ZNF496, ADNP, XPO7, DDX42,
GATD1, SRF, POLE3, MACROH2A1, PFDN1, PTGES3, POLDIP3, NBEAL2, MRPL45, OLA1, RPL10A, NDUFV3, CCDC3, HDGF, PRRC2A, RPL6, ERF, RNF44, PMF1, TAF11, SEPTIN8, HNRNPA2B1, ZC3H7B, DCAF7, PNN,
NOLC1, ZNF362, ECHDC1, PSME3IP1, RPL30, HNRNPH3, EVL, OXA1L, TAF15, EIF3G, ANAPC7, ANP32A, NAA15, RAI1, PBX2, CCAR2, PYGO2, EIF3H, BRD8, EIF2B5, CLK2, ACTR1B, RPS5, PIGU, UPF3A,
DCAKD, RPL35, PITHD1, RPA2, CHERP, NUP85, LSM14A, ATAT1, PATZ1, GBA2, SF3B2, MAP2K7, ALDH7A1, TSR2, SETD1A, SART1, VPS37A, ZSCAN21, UBTF, SMARCB1, POM121, BCL9, NFYC, RPL27, MRFAP1L1,
CDCA7L, FNTB, FBXL12, SLC25A5, NACA, SRCAP, PTPN2, CDKN1B, RPL18, TCEAL4, DDX10, SUGP2, PAXBP1, ATP5MC2, SMG7, SNX5, FHIP1B, WDR5, CALM3, CTCF, RPL12, POLD2, SMC1A, TRAP1, YTHDF1,
KCTD15, DUSP16, RABL6, MRFAP1, HNRNPDL, POM121C, SSBP3, MFAP1, LPGAT1, DAB2IP, TOMM6, NAA40, LARS2, BTF3, XRCC6, RANBP10, MRPS26, ABCF1, EFTUD2, CMAS, VANGL2, PIGC, UBE2O, PSMB4, EIF3L,
BANF1, RPL29, GGA2, PGAP3, PRPF6, PHF19, RINT1, GDF11, SELENOF, RNF5, HIP1, MTNAP1, LCMT1, CABIN1, SEC61A2, ACVR1B, EWSR1, EDC3, SMPD4, TMEM94, PNMA8A, NPRL3, DHPS, LAS1L, COA4,
PRPF38B, GATA4, SNX12, PMPCB, POLI, GGCT, CXXC5, FAAH, PLPP5, CCNJL, FOXRED2, RPLP2, ARF1, COL27A1, VDAC2, ENOPH1, NBR1, GATA6, GSTT1, PREP, OGG1, RAB11FIP1, STK35, TNPO2, ESD,
VARS2, UBR7, RNF4, RPL5, PCGF2, ERCC3, FBXO46, RPL7, NHP2, ZNF853, DOT1L, SNRNP200, SAMM50, ELP5, MSL1, EIF3K, JPT2, NRM, SNRPA1, UNC5CL, SMARCD3, FBL, PPP1CC, CHST10, CBX1,
HAND2, CFDP1, ARHGAP19, ZNF90, FXR1, HNRNPM, FAM117A, SRP68, TTI1, AGPAT1, CDK11B, COPZ1, QARS, GPKOW, CD2BP2, ZSCAN9, HSPD1, SPPL3, MPND, CDK5RAP3, TRIR, SF1, CCT2, PRPF38A, RCOR1,
CLN6, REPIN1, RBM23, CHKB, STAU1, NCOA5, PRKAR1B, RAD21, PRPF19, NUP188, TOMM20, PTK2B, IST1, XAB2, ZMYM3, NONO, PSMC5, GSK3A, PAF1, MKS1, INTS15, CCDC8, NTAN1, RNF8, MRM2
